Organism: Homo sapiens
Source: Human Reference Atlas ASCT+B tables
Organ: spleen
References: https://doi.org/10.1111/j.1365-2567.2007.02710.x

Protein markers (3):
CD11c+ CD205+ CD74+

Cell type: DEC205+ DC, spleen
Located in: Perifollicular Zone; Primary Follicle; Periarteriolar Lymphoid Sheath (PALS)
